SAGA-type complex
Danio rerio, Gene Ontology annotations

A histone acetyltransferase complex that acetylates nucleosomal histones H2B, H3, or H4 and is required for the expression of a subset of Pol II-transcribed genes. This complex includes the acetyltransferases GCN5/KAT2A or PCAF/KAT2B, several proteins of the ADA, SGF and SPT families, and several TBP-associate proteins (TAFs).

Identifier: GO:0070461
Synonyms: SAGA family complex
Parent terms: is a histone acetyltransferase complex
Child terms with annotated genes: SAGA complex (10); SLIK (SAGA-like) complex (1); ATAC complex (4)
Aspect: cellular component
Evidence codes: IBA biological aspect of ancestor; IEA electronic annotation

Genes annotated directly (2):
- tada2a (transcriptional adaptor 2A): part of, IBA; IEA
- tada2b (transcriptional adaptor 2B): part of, IBA; IEA

Genes annotated directly: part of, IEA (4):
- eny2 (ENY2 transcription and export complex 2 subunit)
- atxn7l3a (ataxin 7 like 3a)
- atxn7l3b (ataxin 7 like 3b)
- tada1 (transcriptional adaptor 1)

Further genes annotated to more specific terms (10):
- trrap (transformation/transcription domain-associated protein)
- taf6l (TAF6-like RNA polymerase II, p300/CBP-associated factor (PCAF)-associated factor)
- tada3l (transcriptional adaptor 3 (NGG1 homolog, yeast)-like)
- kat2a (lysine acetyltransferase 2A)
- kat2b (lysine acetyltransferase 2B)
- supt20h (SPT20 homolog, SAGA complex component)
- taf9 (TAF9 RNA polymerase II, TATA box binding protein (TBP)-associated factor)
- yeats2 (YEATS domain containing 2)
- supt3h (SPT3 homolog, SAGA and STAGA complex component)
- kat14 (lysine acetyltransferase 14)
